ZBTB8A (zinc finger and BTB domain containing 8A)
Homo sapiens, ChEA3 tissue library, liver

Content: genes co-expressed with the factor in samples of this tissue

Co-expressed genes (300):
ZNF347, ZBTB8B, ZNF483, DRAXIN, RPS6KA5, ZNF713, RP11-307A17.2, ZNF8, RP11-124D2.7, SAG, ASB18, NANOG, MORN3, RP11-111M22.2, ZNF793, MRPS17P1, ZNF506, ZBTB25, ZNF556, ZNF382, ZNF554, LRRC57, NPFFR1, RP11-648O15.1, AC073065.3,
PDZD7, RBM22P2, RP11-586D19.1, SLC35E3, AC110926.4, FAM227A, ZNF70, ZNF26, ELOCP33, IHO1, NEK5, GRAMD4P3, TCF23, GSG1, IZUMO2, C4orf36, PCDHA9, CHST6, C2orf81, ZNF492, ZNF527, RPS20P22, RP11-570L14.1, SLC52A1, RP11-77H9.1,
RP11-229P13.2, ORC4, BCAS4, METTL2B, CACNG8, PCDH11X, DAND5, KLHL33, ICA1L, SLC9A4, TERB1, ZNF665, RASEF, HAP1, ATP1A4, TCEANC2, NOTO, TBC1D8B, MYT1L, GK5, AP4S1, ZNF843, ZNF99, P2RX5-TAX1BP3, SLC24A4,
OPHN1, KPNA5, ZNF101, RBFOX3, SLC36A2, DISP2, ODF2L, ZNF426, OR7D2, PLEKHD1, RP11-270M14.1, RP11-483G21.3, ZNF716, SULT1B1, WDPCP, NEDD4, LRRD1, CYSLTR1, CACNA1D, LINC02210, HNRNPA1P54, SPC25, ZBTB3, CTD-2192J16.17, ACBD7,
CYP4F8, KB-1980E6.2, CCDC122, SPICE1, HMGB1P39, AC009967.3, RP5-1000K24.2, CTRC, FAM241A, LRRC74B, MCF2L2, PSPN, TMEM236, WDR31, ASTN2, RP11-804M7.1, AL049794.1, AP006285.1, AP006285.2, TSPAN10, AC017081.1, AC017081.3, SCRG1, ZNF891, EYS,
KCNA7, MGAT4C, ZNF283, ATP9B, SLC26A4, PCDHGA8, TMEM266, GSTO2, AGO3, RPL21P135, FTO, DAAM1, EFCAB11, TMEM212, KCNC4, MIPOL1, AC016712.1, AC074019.2, MRPL42, ZIM3, CTD-2521M24.4, SMAD2, ACOT11, SFT2D2, LDHAL6CP,
SLC19A4P, EIF3EP2, UQCRHL, HTN1, RP4-701O16.5, CFAP97D1, TMEM45A, PXYLP1, ASB3, ZNF431, RP11-2I17.1, RSPH3, MORC4, STPG1, PAX5, RP11-809N15.3, RP11-402K9.1, CFAP251, CHST12, CFAP54, RP11-153M7.3, SSBP2, DACT3, XKR9, RIMS2,
POTEKP, NME7, AC004813.1, YWHAQP5, TNFRSF13C, ELMOD1, SLC7A14, FBXL2, ZNF440, RP11-386I23.1, ATXN3, RNFT2, FSIP2, MYL10, GPALPP1, PCDHGA6, RP11-169L17.3, SANBR, ADGRD2, C3orf70, PABIR3, MTND4P30, RP11-44D5.1, KCTD19, SLC60A2,
OPRD1, GMEB1, PPIAP22, HRH4, LA16C-431H6.6, PIAS2, PIGX, ZDHHC15, GLRA3, KCNMB1, BCL2L15, LRTOMT, RPAP2, RPS6P20, KIR3DX1, GYG2P1, ZNF333, PLA2G2C, ZNF791, HINFP, CEP83, CCDC27, ZNF766, BNIP3P28, MEIOC,
SLC25A48, RNF222, AL023875.1, TSLIG3C, NOS1, SCIN, NOL9, SHISA9, POLN, PDZD2, ATG10, MORF4L1P1, PEAK1, LRRTM4, MTCO1P25, UBXN2A, PACRGL, RP11-176H8.1, TVP23C, RP11-10O17.1, PARP15, ARL17B, ZNF774, FRMPD3, SLC35D4,
ZNF268, NMNAT1, REXO1L1P, C1orf167, DLEU1, AC007040.11, KHDC1, IGHVII-30-43, PCDH11Y, SCAI, RP11-339B9.1, AC010886.2, TRPM4, ZC3H12D, AC083899.1, DDX25, ZNF552, ZNF829, RP11-382D8.5, ARHGAP42P4, SRGAP1, KCNG4, DIRAS2, WBP2NL, E2F3P2,
MED15P9, TSSC2, BLOC1S6, PCDHA4, LRRC36, CCDC30, AL354828.2, PCDHGB8P, LINC03042, TMEM182, ODCP, RP11-15G8.1, CFAP107, PARD6B, CDHR4, C9orf85, SLITRK5, USP8, ZNF814, NOS2P3, ZNF100, FAM221A, OLA1P2, RP5-961K14.2, SRGAP3
